Organism: Saccharomyces cerevisiae
Source: YeastEnrichr library PPI Hubs BioGRID 2018
Set type: interaction partners of the named gene

Genes (85):
- SLT2 (mitogen-activated serine/threonine-protein kinase SLT2)
- KAP123 (karyopherin KAP123)
- HRD1 (E3 ubiquitin-protein ligase HRD1)
- UBP3 (mRNA-binding ubiquitin-specific protease UBP3)
- TEM1 (Ras family GTPase TEM1)
- YEF3 (translation elongation factor EF-3)
- YDR239C (uncharacterized protein)
- KOG1 (ubiquitin-binding TORC1 subunit KOG1)
- PKH2 (serine/threonine protein kinase PKH2)
- SSH1 (Ssh1p)
- SUI2 (translation initiation factor eIF2 subunit alpha)
- TIF4631 (translation initiation factor eIF4G)
- SPO13 (Spo13p)
- ATG12 (Atg12p)
- SEC5 (exocyst subunit SEC5)
- RPN10 (proteasome regulatory particle base subunit RPN10)
- SMT3 (SUMO family protein SMT3)
- SPB4 (ATP-dependent RNA helicase SPB4)
- SAM50 (SAM complex subunit SAM50)
- UBP13 (ubiquitin-specific protease UBP13)
- PXA2 (ATP-binding cassette long-chain fatty acid transporter PXA2)
- RPF2 (rRNA-binding ribosome biosynthesis protein RPF2)
- YCK1 (serine/threonine protein kinase YCK1)
- RPT5 (proteasome regulatory particle base subunit RPT5)
- DHH1 (DExD/H-box ATP-dependent RNA helicase DHH1)
- URA7 (CTP synthase URA7)
- SLF1 (Slf1p)
- PTC6 (type 2C protein phosphatase PTC6)
- CRN1 (coronin)
- BFR1 (Bfr1p)
- BUD9 (Bud9p)
- SPO12 (Spo12p)
- RPN11 (proteasome regulatory particle lid subunit RPN11)
- FRK1 (protein kinase FRK1)
- HSP82 (Hsp90 family chaperone HSP82)
- STE11 (mitogen-activated protein kinase kinase kinase STE11)
- KKQ8 (putative serine/threonine protein kinase KKQ8)
- DPH1 (2-(3-amino-3-carboxypropyl)histidine synthase)
- CKS1 (cyclin-dependent protein kinase regulatory subunit CKS1)
- IZH3 (Izh3p)
- HIR3 (Hir3p)
- ADH3 (alcohol dehydrogenase ADH3)
- FAL1 (ATP-dependent RNA helicase FAL1)
- SBP1 (Sbp1p)
- PFK2 (6-phosphofructokinase subunit beta)
- RPN1 (proteasome regulatory particle base subunit RPN1)
- LSM1 (Lsm1p)
- RAD26 (DNA-dependent ATPase RAD26)
- DBP8 (ATP-dependent RNA helicase DBP8)
- NOP6 (Nop6p)
- GIS2 (mRNA-binding translational activator GIS2)
- INP52 (phosphatidylinositol-3-/phosphoinositide 5-phosphatase INP52)
- TPS1 (alpha,alpha-trehalose-phosphate synthase (UDP-forming) TPS1)
- CSR1 (Csr1p)
- ARB1 (ATP-binding cassette family ATPase ARB1)
- SRO9 (Sro9p)
- GAL4 (galactose-responsive transcription factor GAL4)
- DED1 (DEAD-box ATP-dependent RNA helicase DED1)
- DSN1 (MIND complex subunit DSN1)
- MEK1 (serine/threonine protein kinase MEK1)
- TRX2 (thioredoxin TRX2)
- RBG1 (GTP-binding protein RBG1)
- RAD10 (DNA repair protein RAD10)
- CDC33 (translation initiation factor eIF4E)
- PUF3 (mRNA-binding protein PUF3)
- HTA2 (histone H2A)
- SSB1 (Hsp70 family ATPase SSB1)
- YJU2 (mRNA splicing protein YJU2)
- SAC6 (fimbrin)
- YJL107C (uncharacterized protein)
- CTK2 (Ctk2p)
- TIF4632 (translation initiation factor eIF4G)
- RPL40A (ubiquitin-60S ribosomal protein eL40 RPL40A fusion protein)
- ECM10 (Hsp70 family ATPase ECM10)
- ERV14 (cornichon family protein)
- PSK2 (serine/threonine protein kinase PSK2)
- KAP120 (karyopherin KAP120)
- BRE5 (Bre5p)
- MSH2 (mismatch repair ATPase MSH2)
- NOP7 (mRNA-binding ribosome synthesis protein NOP7)
- TIF1 (translation initiation factor eIF4A)
- SSB2 (Hsp70 family ATPase SSB2)
- RAD50 (MRX complex DNA-binding subunit)
- SEN15 (Sen15p)
- HAP2 (transcription activator HAP2)

Gene list: TIF2
